Gene set: hsa-miR-127-5p
Species: Homo sapiens
Database: Harmonizome dataset TargetScan Predicted Conserved microRNA Targets
Link: http://www.targetscan.org/cgi-bin/targetscan/vert_70/targetscan.cgi?mirg=hsa-miR-127-5p
Set type: microRNA
Association: target gene-microRNA associations predicted using conserved miRNA seed sequences
Measurement: association by computational motif search

Genes (266):
SULT1C2, PEF1, FSCN1, KDELR2, CCT6A, VEZT, ZNF236, CDH11, HIPK3, ZNF572, BLVRB, SMC3, CSGALNACT1, INSM1, ZFPM2, DDX3Y, DDX3X, EREG, NEUROD1, ANKRD33B, PDZK1, PPP1CC, IPO7, FBXL15, KATNBL1,
RER1, CDX1, MTPAP, H6PD, RAPGEF2, SLC7A7, WIF1, NRP1, BOLL, ILDR2, NEFM, YWHAQ, MCTS1, ENPP6, MYSM1, MAF1, MYRF, NEK7, EGLN1, HMGB2, KANSL1, RPS6KA3, RGS7BP, USP27X, SLC8A1,
C3, RAB2B, NCAM2, VTI1A, PABIR2, GNAZ, C17orf75, HSDL2, UBE4A, SH3PXD2B, PKNOX2, PGPEP1L, ARGLU1, RUNX1, CD151, CNR1, BRI3, CLCN5, CENPBD1P, RCOR3, RAB6A, QTMAN, TCF7, CAMK2G, FAM120A2P,
ZNF536, MMP13, LHFPL4, PRR13, PERP, MYPN, SUMO1, TAB2, ARMC8, KPNA3, FAM117B, SH3BGRL, C22orf46P, ARK2N, PCDH19, SCLT1, POC1B, MEIS2, UBFD1, HNRNPA2B1, SATB1, MMEL1, BLOC1S5, ACSBG1, STX16,
ZMIZ1, GRAMD2A, RNF144A, MCMBP, BTBD7, LGI3, PRKRA, CYTH1, ARIH1, ITK, VIM, PTGFRN, CCDC6, PURB, PHF21A, FAM133A, LHX1, OTUD3, UPF2, TASOR, CGGBP1, CUL3, MAN2A2, TANC1, KLLN,
TEF, CELF6, RNF144B, PIK3R1, AUTS2, WDFY2, LRRFIP1, MAP7D2, OCIAD1, ATXN7L3, ARPC1B, FAM234B, ARHGAP24, FGF5, SLC20A1, ZNF831, TOB1, CADM2, SYNPO2L, NCMAP, SNCA, UBE2L3, INTS2, HMGB3, TOB2,
UNC5B, TTPAL, CDS2, CAMKV, TLL1, SSTR1, HDAC9, AAK1, TBX6, BRIP1, HOXA5, CNOT2, SMARCD1, BAIAP3, KRT5, UBAP2L, YTHDF3, HAPSTR1, ZYG11B, EPAS1, PLAG1, SEZ6L, ZNF697, SMO, CACNA1C,
GRIA1, RRM2, IGSF3, GLCCI1, POGZ, CALCR, DIAPH1, BCLAF3, NAB2, ADCY7, GAPVD1, TSC22D3, ZNF609, STC2, DNAAF9, VANGL1, RERE, AEBP2, FKBP1A, POU2F2, PPP3R1, METTL8, ZC3H7B, GABBR2, KCNN3,
NMT1, CPLX3, RLIM, GRSF1, ONECUT2, BMPR1B, KLHL4, LSAMP, ELAVL2, SMC1A, TRIM3, TGFBR1, NUAK1, BCDIN3D, ZBTB18, TMEM266, EMILIN3, ENAH, GFPT1, WNT5A, PHC3, PPP1CB, ITGB8, PPP1R9B, VSIG10,
SEC62, FBXW2, CELF2, ATOH8, C3orf70, TLL2, TSHZ2, ZEB2, CELSR1, EXOC5, CPSF6, BNC2, MED29, FOXN3, ETV1, UCHL5, NFIB, STARD13, ABHD2, EPHA8, ATP1B4, ADAT2, LPGAT1, CTDSPL2, SAMD12,
CFAP44, NAA50, KIAA1549L, C11orf87, INO80D, CADM3, ANKRD52, SYNCRIP, RORA, HNRNPA3, PRRG4, TMEM164, CALN1, NFIA, MKLN1, SYNRG
